Organism: Homo sapiens
Source: Enrichr library PheWeb 2019
Set type: genes mapped to variants associated with a trait
Resource: http://pheweb.sph.umich.edu/

Genes (14):
- EID2B (EP300 interacting inhibitor of differentiation 2B)
- INHBA (inhibin subunit beta A)
- KCNT2 (potassium sodium-activated channel subfamily T member 2)
- NHLRC1 (NHL repeat containing E3 ubiquitin protein ligase 1)
- ADGRL2 (adhesion G protein-coupled receptor L2)
- EID2 (EP300 interacting inhibitor of differentiation 2)
- PIAS1 (protein inhibitor of activated STAT 1)
- CACNA2D3 (calcium voltage-gated channel auxiliary subunit alpha2delta 3)
- MGMT (O-6-methylguanine-DNA methyltransferase)
- FAM110A (family with sequence similarity 110 member A)
- AC138393.1
- STIM2 (stromal interaction molecule 2)
- CWH43 (cell wall biogenesis 43 C-terminal homolog)
- GRIK2 (glutamate ionotropic receptor kainate type subunit 2)

Gene set: Malignant neoplasm of small intestine, including duodenum
